brain stem cancer
Homo sapiens, Harmonizome dataset DISEASES Text-mining Gene-Disease Association Evidence Scores

Set type: disease
Association: gene-disease associations from automated text-mining of biomedical literature
Measurement: association by text-mining

Genes (66):
- BSG (basigin (Ok blood group))
- TMPRSS11D (transmembrane serine protease 11D)
- H3C2 (H3 clustered histone 2)
- H3C7 (H3 clustered histone 7)
- H3C8 (H3 clustered histone 8)
- H3C4 (H3 clustered histone 4)
- H3C12 (H3 clustered histone 12)
- H3C11 (H3 clustered histone 11)
- H3C6 (H3 clustered histone 6)
- H3C10 (H3 clustered histone 10)
- H3C1 (H3 clustered histone 1)
- H3C3 (H3 clustered histone 3)
- PTPRN2 (protein tyrosine phosphatase receptor type N2)
- MYLIP (myosin regulatory light chain interacting protein)
- IL13RA2 (interleukin 13 receptor subunit alpha 2)
- TLN1 (talin 1)
- TOP3A (DNA topoisomerase III alpha)
- BCAM (basal cell adhesion molecule (Lutheran blood group))
- FANCL (FA complementation group L)
- EGFR (epidermal growth factor receptor)
- IFNB1 (interferon beta 1)
- CDAN1 (codanin 1)
- AIM2 (absent in melanoma 2)
- SLC26A2 (solute carrier family 26 member 2)
- MX2 (MX dynamin like GTPase 2)
- NF1 (neurofibromin 1)
- WNT2 (Wnt family member 2)
- MARK3 (microtubule affinity regulating kinase 3)
- CHRM3 (cholinergic receptor muscarinic 3)
- SEM1 (SEM1 26S proteasome subunit)
- IDH1 (isocitrate dehydrogenase (NADP(+)) 1)
- WNT1 (Wnt family member 1)
- H3-3B (H3.3 histone B)
- H3-3A (H3.3 histone A)
- EEF2 (eukaryotic translation elongation factor 2)
- EPHA2 (EPH receptor A2)
- TOP1 (DNA topoisomerase I)
- SLC35A2 (solute carrier family 35 member A2)
- TP53 (tumor protein p53)
- TNFSF10 (TNF superfamily member 10)
- SDHD (succinate dehydrogenase complex subunit D)
- TNS1 (tensin 1)
- MGMT (O-6-methylguanine-DNA methyltransferase)
- CLU (clusterin)
- UGT1A6 (UDP glucuronosyltransferase family 1 member A6)
- PMEL (premelanosome protein)
- PDGFB (platelet derived growth factor subunit B)
- ELOB (elongin B)
- CD276 (CD276 molecule)
- GLS2 (glutaminase 2)
- UGT1A1 (UDP glucuronosyltransferase family 1 member A1)
- PKLR (pyruvate kinase L/R)
- CDH2 (cadherin 2)
- ERBB2 (erb-b2 receptor tyrosine kinase 2)
- ODC1 (ornithine decarboxylase 1)
- CTSS (cathepsin S)
- CDKN2A (cyclin dependent kinase inhibitor 2A)
- NOTCH1 (notch receptor 1)
- ESR2 (estrogen receptor 2)
- GFAP (glial fibrillary acidic protein)
- FKBP4 (FKBP prolyl isomerase 4)
- SYP (synaptophysin)
- ESR1 (estrogen receptor 1)
- SMUG1 (single-strand-selective monofunctional uracil-DNA glycosylase 1)
- PKM (pyruvate kinase M1/2)
- PTCH1 (patched 1)
